Gene list: Caffey disease
Species: Homo sapiens
Database: Enrichr library Rare Diseases AutoRIF ARCHS4 Predictions
Set type: genes associated with a disease
Resource: https://amp.pharm.mssm.edu/geneshot/

Genes (200):
ABCD1, ACP2, ACP5, ADAMTS2, ADGRA2, AMPD3, ANPEP, ANXA11, ANXA4, APOC1, ARHGAP31, ARHGEF10L, ARSA, BCL3, C1QA, C1QC, C1R, C1S, C3, C4A, CAPG, CAPZB, CCL2, CCR5, CD14,
CD151, CD163, CD248, CD4, CD40, CD63, CD68, CD81, CEBPB, CFB, CHMP4B, CHPF2, CLDN23, CMKLR1, COL5A1, COL6A1, COL6A2, CREB3L1, CREG1, CSF1R, CTSA, CTSB, CTSD, CTSH, CTSL,
CTSZ, CXCL16, CYBA, CYP27A1, DRAM1, ECM1, EFEMP2, EHD1, EMILIN1, EMILIN2, ENG, EPHX1, F2, FAM20C, FBP1, FCGRT, FPR3, FTH1, FTL, FURIN, GAA, GM2A, GNS, GPR84, GRINA,
GRN, H6PD, HEXB, HLA-A, HLA-DRB1, HMOX1, HNMT, HSD3B7, ICAM1, IFI30, IFNGR2, IL13RA1, LAMB2, LAMP1, LAPTM5, LASP1, LGALS1, LGALS9, LGMN, LHFPL2, LILRB4, LILRB5, LRP1, LRP10, MAN2B1,
MAN2B2, MAPKAPK2, METRNL, MGAT1, MMP14, MMP19, MMP9, MRC2, MVP, MXRA8, MYO1C, MYO9B, NAGLU, NEK6, NFKB2, NFKBIE, NIBAN2, NINJ1, NPC2, NPL, NR1H3, NUCB1, OAF, OGFR, OLFML2B,
OS9, OSCAR, P4HB, PCOLCE, PILRA, PKD2L1, PLA2G7, PLAUR, PLD3, PLEKHO2, PLXNB2, POLD4, POR, PPARD, PROC, PSAP, PXDC1, RAB20, RAB5C, RAB7B, RCN3, RELB, RNASE1, RNH1, RRAS,
RRBP1, S100A11, SBNO2, SDF4, SDS, SEC61A1, SELENOP, SERPINA1, SERPING1, SIGLEC1, SIRPA, SLAMF8, SLC15A3, SLC16A3, SLC2A6, SLC38A10, SLC39A13, SLC39A7, SLC49A3, SLCO2B1, SMPD1, SNX9, SPHK1, SPSB1, SQOR,
SRC, STAB1, STEAP3, TBC1D2, TBC1D2B, TCIRG1, TGOLN2, TICAM1, TIMP2, TMBIM1, TMEM127, TMEM214, TMEM51, TNFRSF14, TNFRSF1A, TNIP1, TNS3, TOM1, TPCN1, TPP1, TSPAN4, TYMP, UNC93B1, VSIG4, WDR1
